Disease: Waardenburg syndrome type 4A
Species: Danio rerio
Database: Alliance of Genome Resources disease annotations
Description: A Waardenburg syndrome characterized by pigmentary abnormalities of the hair, skin, and eyes, congenital sensorineural hearing loss, and Hirschsprung disease that has material basis in heterozygous or homozygous mutation in the EDNRB gene on chromosome 13q22.
Identifier: DOID:0110953
Synonyms: Waardenburg syndrome type IVA; WAARDENBURG SYNDROME WITH HIRSCHSPRUNG DISEASE, TYPE 4A; WS4A
Parent terms: is a Waardenburg Syndrome Type 4
Evidence codes: IEA electronic annotation

Associated genes (2):
- ednrba (endothelin receptor type Ba): implicated via orthology, IEA based on EDNRB (Hsa); IEA based on Ednrb (Mmu)
- ednrbb (endothelin receptor type Bb): implicated via orthology, IEA based on EDNRB (Hsa); IEA based on Ednrb (Mmu)
